GO term: vitamin B6 metabolic process
Species: Arabidopsis thaliana
Database: Gene Ontology annotations
Description: The chemical reactions and pathways involving any of the vitamin B6 compounds: pyridoxal, pyridoxamine and pyridoxine and the active form, pyridoxal phosphate.
Identifier: GO:0042816
Synonyms: vitamin B6 metabolism
Parent terms: is a vitamin metabolic process; is a pyridine-containing compound metabolic process
Child terms with annotated genes: pyridoxine metabolic process (7); pyridoxal metabolic process (1); vitamin B6 biosynthetic process (9); vitamin B6 catabolic process (1); pyridoxal 5'-phosphate metabolic process (9)
Aspect: biological process
Evidence codes: IEA electronic annotation

Genes annotated directly (1):
- AT2G46580 (Pyridoxamine 5'-phosphate oxidase family protein): involved in, IEA

Further genes annotated to more specific terms (8):
PDX1.1, PDX1.2, PDX1L4, PDX2, PLR1, PPOX, RSR4, SOS4
